Gene class: Elevated expression in MAIT T-cell (blood cell)
Species: Homo sapiens
Database: Human Protein Atlas

Genes (244):
- TRBV10-1: (group enriched, 3.2 nTPM)
- TRAJ6: (group enriched, 137.7 nTPM)
- PRF1: (group enriched, 628.8 nTPM)
- DENND2D: (group enriched, 204.6 nTPM)
- RAB6B: (immune cell enriched, 7.4 nTPM)
- AQP3: (immune cell enhanced, 182.0 nTPM)
- SLC25A42: (group enriched, 1.5 nTPM)
- MPZL3: (group enriched, 28.9 nTPM)
- TMPRSS3: (immune cell enhanced, 3.2 nTPM)
- TRBV15: (group enriched, 22.0 nTPM)
- COL6A2: (group enriched, 3.1 nTPM)
- TRAV8-1: (group enriched, 14.2 nTPM)
- SPON1: (immune cell enriched, 3.3 nTPM)
- TRAJ25: (group enriched, 4.6 nTPM)
- USP13: (immune cell enhanced, 15.6 nTPM)
- LAG3 (lymphocyte activating 3): (immune cell enhanced, 10.0 nTPM)
- SH2D1A: (group enriched, 126.5 nTPM)
- LY9: (group enriched, 113.7 nTPM)
- GRAP2: (group enriched, 38.3 nTPM)
- EVA1C: (group enriched, 3.8 nTPM)
- TRAV10: (group enriched, 24.8 nTPM)
- TRAC: (group enriched, 2127.4 nTPM)
- TRAV1-1: (group enriched, 26.1 nTPM)
- ABTB3 (ankyrin repeat and BTB domain containing 3): (immune cell enhanced, 3.5 nTPM)
- PPP2R2B: (group enriched, 4.1 nTPM)
- CD226: (group enriched, 13.4 nTPM)
- PDGFB: (immune cell enhanced, 10.0 nTPM)
- CYP27B1: (immune cell enriched, 1.2 nTPM)
- CYP2E1: (immune cell enhanced, 2.5 nTPM)
- BCL11B: (group enriched, 1.8 nTPM)
- ROR2: (immune cell enriched, 1.0 nTPM)
- TRAV4 (T cell receptor alpha variable 4): (group enriched, 66.3 nTPM)
- SPOCK2 (SPARC (osteonectin), cwcv and kazal like domains proteoglycan 2): (group enriched, 79.8 nTPM)
- DMTN: (group enriched, 1.7 nTPM)
- WNT1 (Wnt family member 1): (group enriched, 5.1 nTPM)
- KRTCAP3: (group enriched, 6.8 nTPM)
- PAGE5: (immune cell enhanced, 1.9 nTPM)
- TRAJ19: (immune cell enhanced, 1.7 nTPM)
- CD3D: (group enriched, 971.2 nTPM)
- RORC: (immune cell enriched, 50.2 nTPM)
- THEM5: (immune cell enhanced, 1.7 nTPM)
- CCR6: (group enriched, 70.3 nTPM)
- TJP3: (group enriched, 3.9 nTPM)
- SLFN5: (group enriched, 30.7 nTPM)
- KLRK1: (group enriched, 111.2 nTPM)
- TRBV6-4: (immune cell enriched, 231.9 nTPM)
- PTPN4: (group enriched, 28.2 nTPM)
- PROCR: (immune cell enhanced, 14.8 nTPM)
- TRBJ2-3: (group enriched, 910.2 nTPM)
- CHODL: (immune cell enriched, 1.5 nTPM)
- PTGDR: (group enriched, 33.5 nTPM)
- IL7R: (group enriched, 370.2 nTPM)
- CCL20: (immune cell enhanced, 2.7 nTPM)
- TRAJ16: (group enriched, 39.1 nTPM)
- CLEC2D: (group enriched, 114.9 nTPM)
- PAK3: (immune cell enriched, 1.0 nTPM)
- CTSW: (group enriched, 871.1 nTPM)
- TSPAN15: (immune cell enriched, 19.5 nTPM)
- IGHV3-15: (group enriched, 21.7 nTPM)
- CD247: (group enriched, 189.2 nTPM)
- ITK: (group enriched, 26.3 nTPM)
- ITPKA: (immune cell enriched, 1.4 nTPM)
- RLN2: (group enriched, 4.2 nTPM)
- CAMK4: (group enriched, 24.3 nTPM)
- TGFBR3: (group enriched, 19.5 nTPM)
- GZMK: (immune cell enhanced, 742.7 nTPM)
- SIT1: (group enriched, 203.6 nTPM)
- SLAMF1: (immune cell enhanced, 51.2 nTPM)
- PYHIN1: (group enriched, 56.3 nTPM)
- ADAM12: (immune cell enriched, 4.5 nTPM)
- PBX4 (PBX homeobox 4): (group enriched, 1.7 nTPM)
- CXCR6: (immune cell enhanced, 446.5 nTPM)
- SLC4A10: (immune cell enriched, 63.4 nTPM)
- CD6: (group enriched, 24.7 nTPM)
- TRBJ2-2: (group enriched, 521.7 nTPM)
- TRAV12-1: (group enriched, 128.9 nTPM)
- S1PR5 (sphingosine-1-phosphate receptor 5): (group enriched, 185.0 nTPM)
- TRAV13-2: (group enriched, 33.0 nTPM)
- SLC44A3: (immune cell enriched, 1.8 nTPM)
- FLT3LG: (group enriched, 144.7 nTPM)
- CXXC5: (group enriched, 30.1 nTPM)
- TC2N: (immune cell enhanced, 84.7 nTPM)
- IFNL1: (group enriched, 2.8 nTPM)
- CYP4F22: (group enriched, 4.3 nTPM)
- CD40LG: (group enriched, 64.4 nTPM)
- IGHJ2 (immunoglobulin heavy joining 2): (group enriched, 49.4 nTPM)
- SYTL2: (immune cell enhanced, 23.8 nTPM)
- PZP: (immune cell enhanced, 1.1 nTPM)
- TRBV6-1: (immune cell enhanced, 118.2 nTPM)
- KLRB1 (killer cell lectin like receptor B1): (immune cell enhanced, 2180.9 nTPM)
- FSD1: (group enriched, 3.6 nTPM)
- PARVA: (immune cell enhanced, 1.0 nTPM)
- FLT4: (immune cell enriched, 3.8 nTPM)
- JAKMIP1: (group enriched, 11.0 nTPM)
- LOC728743 (zinc finger domain-containing protein LOC728743): (group enriched, 3.0 nTPM)
- FBXO32: (group enriched, 2.5 nTPM)
- ITPRIPL1: (immune cell enhanced, 12.9 nTPM)
- NTN4: (immune cell enriched, 1.6 nTPM)
- MYO6: (group enriched, 3.0 nTPM)
- FEZ1: (immune cell enhanced, 15.6 nTPM)
- RARG: (immune cell enhanced, 18.9 nTPM)
- PDCD1: (group enriched, 4.8 nTPM)
- NPDC1: (group enriched, 14.7 nTPM)
- LTK: (group enriched, 5.7 nTPM)
- TRBV5-3: (immune cell enriched, 2.7 nTPM)
- TRAJ20: (group enriched, 191.5 nTPM)
- NRN1: (group enriched, 2.6 nTPM)
- ZAP70: (group enriched, 93.5 nTPM)
- TRAJ7: (group enriched, 27.0 nTPM)
- SPEF2: (group enriched, 4.0 nTPM)
- RALGDS: (group enriched, 9.7 nTPM)
- KLRG1: (immune cell enhanced, 462.2 nTPM)
- CAMK2N1: (immune cell enhanced, 1.1 nTPM)
- TRAV5: (group enriched, 24.7 nTPM)
- TMEM171: (group enriched, 24.1 nTPM)
- LAMA2: (immune cell enhanced, 1.1 nTPM)
- NMUR1: (group enriched, 4.5 nTPM)
- TAFA1: (group enriched, 4.8 nTPM)
- DHRS3 (dehydrogenase/reductase 3): (group enriched, 63.2 nTPM)
- CD3E: (group enriched, 421.5 nTPM)
- DPY19L2: (immune cell enhanced, 1.0 nTPM)
- RGS9: (group enriched, 2.5 nTPM)
- TRAJ32: (group enriched, 354.5 nTPM)
- ITM2A: (group enriched, 79.4 nTPM)
- SCML4: (group enriched, 47.8 nTPM)
- CIART: (immune cell enhanced, 1.2 nTPM)
- RAB25: (immune cell enhanced, 1.3 nTPM)
- EOMES: (group enriched, 26.2 nTPM)
- EDA: (immune cell enhanced, 1.3 nTPM)
- MATN2: (immune cell enriched, 5.2 nTPM)
- P3H4: (group enriched, 5.0 nTPM)
- TRGJ1: (group enriched, 238.0 nTPM)
- NMT2: (group enriched, 19.8 nTPM)
- SLA2: (group enriched, 24.1 nTPM)
- EPHA4: (group enriched, 1.7 nTPM)
- RTN4R (reticulon 4 receptor): (immune cell enhanced, 10.8 nTPM)
- RASGRF2 (Ras protein specific guanine nucleotide releasing factor 2): (group enriched, 5.2 nTPM)
- MT1F: (group enriched, 41.9 nTPM)
- LBH: (group enriched, 110.5 nTPM)
- PVRIG: (group enriched, 352.7 nTPM)
- TRAJ27: (group enriched, 213.3 nTPM)
- TRAJ14: (group enriched, 5.3 nTPM)
- NR3C2: (immune cell enhanced, 1.8 nTPM)
- TRBV4-2: (immune cell enhanced, 100.5 nTPM)
- CYTH3: (immune cell enhanced, 2.5 nTPM)
- KCNA3: (group enriched, 5.3 nTPM)
- IGFBP4: (group enriched, 19.6 nTPM)
- CCR5 (C-C motif chemokine receptor 5): (immune cell enhanced, 40.8 nTPM)
- P2RY11: (immune cell enhanced, 18.9 nTPM)
- TRBJ2-2P: (group enriched, 471.3 nTPM)
- NCR3: (immune cell enhanced, 275.0 nTPM)
- ELOVL6: (group enriched, 2.6 nTPM)
- GPR171: (immune cell enhanced, 110.6 nTPM)
- ANXA2R: (group enriched, 63.6 nTPM)
- BIN1: (group enriched, 164.2 nTPM)
- NSG1: (group enriched, 59.4 nTPM)
- TRBV11-3: (group enriched, 3.1 nTPM)
- PRKCQ: (group enriched, 17.9 nTPM)
- BEX5: (group enriched, 15.5 nTPM)
- NKG7: (group enriched, 2877.8 nTPM)
- MVB12B: (immune cell enhanced, 2.6 nTPM)
- CD160: (group enriched, 44.6 nTPM)
- TRAJ12: (immune cell enhanced, 321.0 nTPM)
- ABHD15: (group enriched, 6.6 nTPM)
- TMIGD2: (immune cell enhanced, 113.6 nTPM)
- METTL24: (immune cell enriched, 2.4 nTPM)
- ENO2 (enolase 2): (group enriched, 11.4 nTPM)
- PLCG1: (group enriched, 6.4 nTPM)
- KIF21A: (group enriched, 3.4 nTPM)
- TRAJ33: (immune cell enriched, 2143.5 nTPM)
- TRBV20OR9-2: (group enriched, 9.0 nTPM)
- PRDM1: (group enriched, 33.7 nTPM)
- NMU: (group enriched, 3.6 nTPM)
- IL23R: (immune cell enriched, 24.1 nTPM)
- CLIC5: (immune cell enhanced, 5.1 nTPM)
- LAT: (group enriched, 212.3 nTPM)
- XPNPEP2: (group enriched, 1.2 nTPM)
- ME1: (immune cell enriched, 16.0 nTPM)
- CD3G: (group enriched, 135.3 nTPM)
- TRAJ4: (group enriched, 78.8 nTPM)
- NR1D1: (immune cell enhanced, 18.5 nTPM)
- PLEKHA7: (group enriched, 1.9 nTPM)
- CEP70: (group enriched, 3.3 nTPM)
- DKK3: (immune cell enhanced, 7.1 nTPM)
- TRAJ35: (group enriched, 28.7 nTPM)
- ABCB1: (immune cell enhanced, 27.2 nTPM)
- TRBJ2-7: (group enriched, 1278.7 nTPM)
- PCSK1N: (group enriched, 2.4 nTPM)
- TRAJ24: (group enriched, 28.5 nTPM)
- TRBV6-3: (immune cell enhanced, 92.3 nTPM)
- TPBG: (immune cell enriched, 1.4 nTPM)
- CD8A: (group enriched, 227.9 nTPM)
- MYBL1: (immune cell enhanced, 1.3 nTPM)
- COLQ: (immune cell enriched, 61.0 nTPM)
- TRGV8: (group enriched, 40.7 nTPM)
- FKBP11 (FKBP prolyl isomerase 11): (immune cell enhanced, 188.7 nTPM)
- IFT140: (immune cell enhanced, 3.7 nTPM)
- TCF7: (group enriched, 28.6 nTPM)
- FAM241B: (group enriched, 10.9 nTPM)
- IL4I1: (immune cell enhanced, 103.5 nTPM)
- TNNC1: (immune cell enhanced, 1.2 nTPM)
- TRAJ3: (group enriched, 139.6 nTPM)
- B3GALT2: (immune cell enriched, 8.4 nTPM)
- CD96: (group enriched, 117.3 nTPM)
- LONRF3: (immune cell enhanced, 3.8 nTPM)
- FAM171A1: (group enriched, 4.4 nTPM)
- CPNE7: (immune cell enhanced, 4.9 nTPM)
- TRAJ5: (group enriched, 63.3 nTPM)
- JAKMIP2: (group enriched, 5.3 nTPM)
- SOAT2: (immune cell enhanced, 1.1 nTPM)
- ELOVL4: (immune cell enriched, 23.8 nTPM)
- TRBV25-1: (group enriched, 8.3 nTPM)
- DAB1: (immune cell enhanced, 2.1 nTPM)
- ABCG2: (immune cell enhanced, 2.2 nTPM)
- GRAMD2B: (group enriched, 2.9 nTPM)
- TRAV6: (group enriched, 17.1 nTPM)
- GFPT2: (immune cell enhanced, 3.5 nTPM)
- DOCK9: (group enriched, 4.0 nTPM)
- IL23A: (group enriched, 14.2 nTPM)
- TRBV29-1: (group enriched, 45.2 nTPM)
- PLPP2 (phospholipid phosphatase 2): (immune cell enhanced, 6.6 nTPM)
- CD2: (group enriched, 403.9 nTPM)
- GATA3 (GATA binding protein 3): (group enriched, 32.5 nTPM)
- MPPED2 (metallophosphoesterase domain containing 2): (immune cell enhanced, 1.8 nTPM)
- DRC2: (group enriched, 9.1 nTPM)
- TRGJ2: (group enriched, 238.0 nTPM)
- LCK: (group enriched, 1006.3 nTPM)
- GZMA: (group enriched, 927.9 nTPM)
- TRAV1-2: (immune cell enriched, 2033.2 nTPM)
- TRAV8-2: (group enriched, 59.2 nTPM)
- APOBEC3H: (group enriched, 9.4 nTPM)
- TNFRSF25: (group enriched, 5.6 nTPM)
- ENSG00000289723: (group enriched, 8.4 nTPM)
- THEMIS: (group enriched, 32.4 nTPM)
- UBASH3A: (group enriched, 23.0 nTPM)
- PRKCH: (group enriched, 91.4 nTPM)
- TRBJ1-5: (group enriched, 364.8 nTPM)
- DPP4: (immune cell enhanced, 52.4 nTPM)
- ZBTB16: (group enriched, 37.5 nTPM)
- CFH: (immune cell enhanced, 17.6 nTPM)
- TRAJ2 (T cell receptor alpha joining 2 (non-functional)): (immune cell enhanced, 1.7 nTPM)
- LIME1: (group enriched, 285.7 nTPM)
- PRSS35: (immune cell enriched, 19.5 nTPM)
- IFITM1: (group enriched, 2008.6 nTPM)
